# oxygen consumption decreased

Organism: Caenorhabditis elegans
Source: WormBase phenotype annotations

Animals exhibit a decreased rate of oxygen utilization compared to control animals.

Genes whose perturbation gives this phenotype (38):
- acox-1.4 (Acyl-coenzyme A oxidase acox-1.4): (RNAi) WBPaper00031915
- acs-4 (long-chain-fatty-acid--CoA ligase): (RNAi) WBPaper00031915
- acs-5 (Long-chain-fatty-acid--CoA ligase): (RNAi) WBPaper00031915
- atfs-1 (Stress activated transcription factor atfs-1): (allele) WBPaper00046902; (allele) WBPaper00050142
- atgl-1 (PNPLA domain-containing protein;Patatin-like phospholipase domain-containing protein atgl-1): (RNAi) WBPaper00045710
- C30H6.9 (Altered inheritance of mitochondria protein 36, mitochondrial): (allele) WBPaper00035985
- clk-1 (NADPH-dependent 3-demethoxyubiquinone 3-hydroxylase, mitochondrial): (allele) WBPaper00036073
- clk-10: (allele) WBPaper00036073
- clk-2 (Telomere length regulation protein clk-2): (allele) WBPaper00036073
- clk-3: (allele) WBPaper00036073
- clk-4: (allele) WBPaper00036073
- clk-5: (allele) WBPaper00036073
- clk-6: (allele) WBPaper00036073
- clk-7: (allele) WBPaper00036073
- clk-9: (allele) WBPaper00036073
- cox-5B (COX5B-domain-containing protein): (RNAi) WBPaper00048404; (RNAi) WBPaper00045732
- cpt-6 (Choline/carnitine acyltransferase domain-containing protein): (RNAi) WBPaper00031915
- dbd-5 (uncharacterized protein): (RNAi) WBPaper00006039
- F26E4.14 (ncRNA): (RNAi) WBPaper00048404; (RNAi) WBPaper00045732
- fahd-1 (Oxaloacetate tautomerase fahd-1, mitochondrial): (allele) WBPaper00048422
- flp-18 (SVPGVLRF-amide 3): (allele) WBPaper00033064
- frh-1 (Frataxin, mitochondrial): (RNAi) WBPaper00028989
- gstk-1 (Glutathione S-transferase kappa 1): (RNAi) WBPaper00035091
- gstk-2 (Glutathione s-transferase kappa 2): (RNAi) WBPaper00035091
- haf-1 (HAlF transporter (PGP related)): (allele) WBPaper00035985
- lid-1 (AB hydrolase-1 domain-containing protein;Abhydrolase domain-containing protein lid-1): (RNAi) WBPaper00045710
- mev-1 (Succinate dehydrogenase cytochrome b560 subunit, mitochondrial): (RNAi) WBPaper00040490
- nduf-7 (putative NADH dehydrogenase): (allele) WBPaper00046863
- nol-53 (Ribosome biogenesis protein NOP53): (RNAi) WBPaper00044885
- phb-1 (Mitochondrial prohibitin complex protein 1): (RNAi) WBPaper00006039
- phb-2 (Mitochondrial prohibitin complex protein 2): (RNAi) WBPaper00006039
- sdha-1 (Succinate dehydrogenase): (RNAi) WBPaper00040490
- sdha-2 (Succinate dehydrogenase): (RNAi) WBPaper00040490
- sdhb-1 (Succinate dehydrogenase): (RNAi) WBPaper00040490
- sdhd-1 (Putative succinate dehydrogenase): (RNAi) WBPaper00040490
- spg-7 (AFG3-like protein spg-7): (RNAi) WBPaper00046902; (RNAi) WBPaper00045732
- tpk-1 (thiamine pyrophosphokinase 1): (allele) WBPaper00036073
- ulp-4 (Ubiquitin-like protease 4): (allele) WBPaper00045692

Identifier: WBPhenotype:0002163
Parent terms: is a oxygen consumption variant
